Cell type: Yolk sac cell, Endoderm
Species: Mus musculus
Database: CellMarker 2.0
Papers: Single-cell patterning and axis characterization in the murine and human definitive endoderm. Cell research 2020 (PMID 33106598)
Tissue: Endoderm
Condition: normal

Marker genes (2):
- Cubn (cubilin): experiment (PMID 33106598)
- Apoc2 (apolipoprotein C2): experiment (PMID 33106598)
